# DNA replication preinitiation complex

Organism: Drosophila melanogaster
Source: Gene Ontology annotations
Aspect: cellular component
Evidence codes: IBA biological aspect of ancestor; IPI physical interaction

A protein-DNA complex assembled at eukaryotic DNA replication origins immediately prior to the initiation of DNA replication. The preinitiation complex is formed by the assembly of additional proteins onto an existing prereplicative complex. In budding yeast, the additional proteins might include Cdc45p, Sld2p, Sld3p, Dpb11p, DNA polymerases, and others; in fission yeast the GINS complex is present.

Genes annotated directly (2):
- Cdc45 (Cell division cycle 45): part of, IPI with dpa PMID:11024168; IPI with Mcm5 PMID:11024168; IBA
- Orc3 (Origin recognition complex subunit 3): part of, IBA

Further genes annotated to more specific terms (10):
- dpa (disc proliferation abnormal)
- Mcm2 (Minichromosome maintenance 2)
- Mcm3 (Minichromosome maintenance 3)
- Mcm5 (Minichromosome maintenance 5)
- Mcm6 (Minichromosome maintenance 6)
- Mcm7 (Minichromosome maintenance 7)
- Psf1 (Partner of Sld Five 1)
- Psf2 (Partner of Sld Five 2)
- Psf3 (Partner of Sld Five 3)
- Sld5 (Sld5)

Identifier: GO:0031261
Synonyms: pre-IC
Parent terms: is a protein-DNA complex; is a nuclear protein-containing complex; part of nucleoplasm
Child terms with annotated genes: GINS complex (4); CMG complex (11)
